CANT1 (Homo sapiens): relations recorded in curated interaction databases

CANT1 interacts with ATF6B (BioGRID) [PMID 26186194]; ATG12 (BioGRID) [PMID 34079125]; ATP2A1 (BioGRID) [PMID 33961781]; B3GAT1 (BioGRID) [PMID 34079125]; BET1 (IntAct/BioGRID) [PMID 29568061]; BRICD5 (BioGRID) [PMID 33961781]; BZW2 (IntAct/BioGRID) [PMID 28514442, 33961781]; C5AR1 (BioGRID) [PMID 33961781]; CANX (BioGRID) [PMID 35271311]; CAV1 (BioGRID) [PMID 34079125]; CDH1 (BioGRID) [PMID 25468996]; CELSR1 (BioGRID) [PMID 26186194]; CHST12 (BioGRID) [PMID 33961781]; CIAO1 (BioGRID) [PMID 37689310]; CLRN1 (IntAct/BioGRID) [PMID 32296183]; CPQ (BioGRID) [PMID 33961781]; DKKL1 (IntAct/BioGRID) [PMID 28514442, 33961781]; DUSP22 (BioGRID) [PMID 27432908]; ELOVL5 (BioGRID) [PMID 34079125]; ENTPD6 (BioGRID) [PMID 26186194]; EPB41L4A (BioGRID) [PMID 33961781]; ERGIC1 (BioGRID) [PMID 34079125]; ERGIC2 (BioGRID) [PMID 34079125]; FAM209A (IntAct/BioGRID) [PMID 32296183]; GALNT13 (BioGRID) [PMID 33961781].
CANT1 interacts with GINM1 (IntAct/BioGRID) [PMID 26186194, 28514442, 33961781]; GJA1 (BioGRID) [PMID 34079125]; GJD3 (BioGRID) [PMID 34079125]; GLT8D1 (BioGRID) [PMID 33961781]; GOLPH3 (BioGRID) [PMID 34473204]; GOLPH3L (BioGRID) [PMID 34473204]; GPR182 (BioGRID) [PMID 33961781]; HFE (BioGRID) [PMID 33961781]; HRAS (BioGRID) [PMID 30639242]; HSD17B11 (BioGRID) [PMID 34079125]; HSD3B7 (BioGRID) [PMID 34079125]; ITGA6 (IntAct/BioGRID) [PMID 26186194, 28514442, 33961781]; ITM2B (BioGRID) [PMID 33961781]; KIR2DL4 (BioGRID) [PMID 33961781]; LAMP1 (BioGRID) [PMID 34079125]; LAMP2 (BioGRID) [PMID 34079125]; LAMP3 (BioGRID) [PMID 34079125]; LAMTOR1 (BioGRID) [PMID 34079125]; LRIG1 (IntAct/BioGRID) [PMID 26186194, 28514442, 33961781]; LRRC32 (BioGRID) [PMID 33961781]; LRRC55 (BioGRID) [PMID 33961781]; MFNG (BioGRID) [PMID 33961781]; MGRN1 (BioGRID) [PMID 33961781]; MOV10 (BioGRID) [PMID 22658674]; MSH5 (BioGRID) [PMID 33961781].
CANT1 interacts with NCEH1 (IntAct/BioGRID) [PMID 28514442, 33961781]; NRAS (BioGRID) [PMID 30639242]; NRSN1 (BioGRID) [PMID 33961781]; NXF1 (BioGRID) [PMID 22658674]; OTULINL (BioGRID) [PMID 31056421]; PIGH (BioGRID) [PMID 33961781]; PLXNA1 (BioGRID) [PMID 26186194]; PXMP2 (BioGRID) [PMID 34079125]; RAB25 (BioGRID) [PMID 37232246]; RAB2A (BioGRID) [PMID 34079125]; RAB4A (BioGRID) [PMID 37232246]; RHBDD1 (BioGRID) [PMID 31177093]; RHBDF2 (BioGRID) [PMID 31177093]; RUSF1 (IntAct/BioGRID) [PMID 28514442, 33961781]; SAAL1 (BioGRID) [PMID 33961781]; SLC39A9 (IntAct/BioGRID) [PMID 28514442, 33961781]; TGFBR3 (IntAct/BioGRID) [PMID 28514442, 33961781]; TGOLN2 (BioGRID) [PMID 35696571]; TLCD5 (BioGRID) [PMID 33961781]; TMEM130 (BioGRID) [PMID 33961781]; TMEM131L (BioGRID) [PMID 33961781]; TMEM132A (BioGRID) [PMID 33961781]; TMEM74 (BioGRID) [PMID 33961781]; TMPRSS13 (BioGRID) [PMID 33961781]; TNFRSF10C (BioGRID) [PMID 33961781].
CANT1 interacts with TOP3B (BioGRID) [PMID 35748872]; TOR1AIP2 (IntAct/BioGRID) [PMID 28514442, 33961781].